# NUDUL1

Organism: Homo sapiens
Source: Harmonizome dataset CCLE Cell Line Gene Mutation Profiles
Set type: cell line
Association: gene-cell line associations by mutation of gene in cell line
Measurement: gene mutation by hybrid capture sequencing

cell line derived from haematopoietic_and_lymphoid_tissue (Cancer Cell Line Encyclopedia)

Genes (71):
- AAK1 (AP2 associated kinase 1)
- ADAM17 (ADAM metallopeptidase domain 17)
- ADAM28 (ADAM metallopeptidase domain 28)
- ADCK2 (aarF domain containing kinase 2)
- ADGRG4 (adhesion G protein-coupled receptor G4)
- AKAP12 (A-kinase anchoring protein 12)
- ALPK2 (alpha kinase 2)
- CEP43 (centrosomal protein 43)
- CLTCL1 (clathrin heavy chain like 1)
- CREB3L2 (cAMP responsive element binding protein 3 like 2)
- CSK (C-terminal Src kinase)
- CSMD3 (CUB and Sushi multiple domains 3)
- CTBP2 (C-terminal binding protein 2)
- EIF3A (eukaryotic translation initiation factor 3 subunit A)
- EPHA4 (EPH receptor A4)
- ETV1 (ETS variant transcription factor 1)
- FBN2 (fibrillin 2)
- FLI1 (Fli-1 proto-oncogene, ETS transcription factor)
- FN1 (fibronectin 1)
- GRIA3 (glutamate ionotropic receptor AMPA type subunit 3)
- GUCY2C (guanylate cyclase 2C)
- HIPK2 (homeodomain interacting protein kinase 2)
- IKZF3 (IKAROS family zinc finger 3)
- ILK (integrin linked kinase)
- ITPR2 (inositol 1,4,5-trisphosphate receptor type 2)
- KLK7 (kallikrein related peptidase 7)
- KRAS (KRas proto-oncogene, GTPase)
- LRP1 (LDL receptor related protein 1)
- LZTR1 (leucine zipper like post translational regulator 1)
- MAML2 (mastermind like transcriptional coactivator 2)
- MAML3 (mastermind like transcriptional coactivator 3)
- MAP3K1 (mitogen-activated protein kinase kinase kinase 1)
- MAP3K14 (mitogen-activated protein kinase kinase kinase 14)
- MAP3K4 (mitogen-activated protein kinase kinase kinase 4)
- MAPK14 (mitogen-activated protein kinase 14)
- MAPKBP1 (mitogen-activated protein kinase binding protein 1)
- MAST4 (microtubule associated serine/threonine kinase family member 4)
- MMP1 (matrix metallopeptidase 1)
- MYC (MYC proto-oncogene, bHLH transcription factor)
- NCAM1 (neural cell adhesion molecule 1)
- NEK1 (NIMA related kinase 1)
- NFIA (nuclear factor I A)
- NIN (ninein)
- NPR1 (natriuretic peptide receptor 1)
- NPR2 (natriuretic peptide receptor 2)
- NR1H2 (nuclear receptor subfamily 1 group H member 2)
- PASK (PAS domain containing serine/threonine kinase)
- PAX3 (paired box 3)
- PAX5 (paired box 5)
- PDE4DIP (phosphodiesterase 4D interacting protein)
- PIK3C2G (phosphatidylinositol-4-phosphate 3-kinase catalytic subunit type 2 gamma)
- PLCG2 (phospholipase C gamma 2)
- PPM1E (protein phosphatase, Mg2+/Mn2+ dependent 1E)
- PRKACA (protein kinase cAMP-activated catalytic subunit alpha)
- PRKDC (protein kinase, DNA-activated, catalytic subunit)
- PTCH1 (patched 1)
- PTPRC (protein tyrosine phosphatase receptor type C)
- PTPRD (protein tyrosine phosphatase receptor type D)
- RECQL4 (RecQ like helicase 4)
- ROCK1 (Rho associated coiled-coil containing protein kinase 1)
- RPS6KL1 (ribosomal protein S6 kinase like 1)
- STK38L (serine/threonine kinase 38 like)
- TAOK3 (TAO kinase 3)
- TEC (tec protein tyrosine kinase)
- TNK2 (tyrosine kinase non receptor 2)
- TP53 (tumor protein p53)
- TP63 (tumor protein p63)
- TRPS1 (transcriptional repressor GATA binding 1)
- TTN (titin)
- VEGFC (vascular endothelial growth factor C)
- ZBTB16 (zinc finger and BTB domain containing 16)
